# positive regulation of double-strand break repair (GO:2000781)

Organism: Mus musculus
Source: miEAA, GO Annotations indirect mature

microRNAs (107):
mmu-let-7b-5p, mmu-miR-10a-5p, mmu-miR-10b-5p, mmu-miR-1187, mmu-miR-1192, mmu-miR-1195, mmu-miR-1198-5p, mmu-miR-1199-5p, mmu-miR-122-5p, mmu-miR-124-3p, mmu-miR-129-5p, mmu-miR-136-5p, mmu-miR-138-5p, mmu-miR-142a-3p, mmu-miR-146b-5p, mmu-miR-149-5p, mmu-miR-15a-5p, mmu-miR-17-5p, mmu-miR-181a-5p, mmu-miR-181b-5p, mmu-miR-181c-5p, mmu-miR-181d-5p, mmu-miR-1928, mmu-miR-1934-5p, mmu-miR-1950,
mmu-miR-195a-5p, mmu-miR-1971, mmu-miR-1981-5p, mmu-miR-199a-5p, mmu-miR-19b-3p, mmu-miR-1a-3p, mmu-miR-200a-3p, mmu-miR-204-5p, mmu-miR-206-3p, mmu-miR-217-5p, mmu-miR-22-3p, mmu-miR-221-3p, mmu-miR-222-3p, mmu-miR-223-3p, mmu-miR-26a-5p, mmu-miR-290a-5p, mmu-miR-292a-5p, mmu-miR-297a-5p, mmu-miR-297b-3p, mmu-miR-29b-3p, mmu-miR-3060-3p, mmu-miR-3082-3p, mmu-miR-3089-5p, mmu-miR-3093-5p, mmu-miR-30e-5p,
mmu-miR-324-3p, mmu-miR-329-3p, mmu-miR-33-5p, mmu-miR-335-3p, mmu-miR-339-5p, mmu-miR-340-5p, mmu-miR-346-5p, mmu-miR-34a-5p, mmu-miR-34b-5p, mmu-miR-362-3p, mmu-miR-362-5p, mmu-miR-376c-3p, mmu-miR-377-3p, mmu-miR-425-5p, mmu-miR-466a-3p, mmu-miR-466a-5p, mmu-miR-466d-3p, mmu-miR-466d-5p, mmu-miR-466e-3p, mmu-miR-466e-5p, mmu-miR-466f-3p, mmu-miR-466i-3p, mmu-miR-466i-5p, mmu-miR-466k, mmu-miR-466l-5p,
mmu-miR-466n-3p, mmu-miR-466p-5p, mmu-miR-466q, mmu-miR-467f, mmu-miR-467g, mmu-miR-495-3p, mmu-miR-500-3p, mmu-miR-501-3p, mmu-miR-5099, mmu-miR-511-3p, mmu-miR-5135, mmu-miR-541-5p, mmu-miR-543-3p, mmu-miR-546, mmu-miR-590-3p, mmu-miR-665-3p, mmu-miR-669m-3p, mmu-miR-669n, mmu-miR-690, mmu-miR-6951-3p, mmu-miR-706, mmu-miR-7116-3p, mmu-miR-741-3p, mmu-miR-742-3p, mmu-miR-743a-3p,
mmu-miR-743b-3p, mmu-miR-758-3p, mmu-miR-7650-3p, mmu-miR-7b-5p, mmu-miR-804, mmu-miR-876-5p, mmu-miR-9-5p
